Disease: spermatogenic failure 29
Species: Homo sapiens
Database: Rat Genome Database disease ontology annotations
Description: A spermatogenic failure characterized by nonobstructive azoospermia or oligozoospermia, immotile sperm, and sperm acrosome and head-neck junction abnormalities that has material basis in homozygous or compound geterozygous mutation in the SPINK2 gene on chromosome 4q12.
Identifier: DOID:0111930
Synonyms: SPGF29
Parent terms: is a autosomal recessive disease; is a spermatogenic failure
Evidence codes: IAGP association of genotype and phenotype

Genes annotated directly (1):
- SPINK2 (serine peptidase inhibitor Kazal type 2): IAGP from ClinVar; IAGP from OMIM; IAGP from ClinVar PMID:25741868
